CEP70
Homo sapiens, miEAA, miRTarBase mature

microRNAs (10):
- hsa-miR-4667-3p
- hsa-miR-5006-3p
- hsa-miR-4446-5p
- hsa-miR-4755-5p
- hsa-miR-1470
- hsa-miR-3682-3p
- hsa-miR-519d-5p
- hsa-miR-642a-5p
- hsa-miR-1272
- hsa-miR-375-3p
